# anthracyclines and related substances

Organism: Homo sapiens
Source: DGIdb

Targets (31):
- ABCB1 (ATP binding cassette subfamily B member 1): PharmGKB
- ABCB4 (ATP binding cassette subfamily B member 4): PharmGKB
- ABCC1 (ATP binding cassette subfamily C member 1 (ABCC1 blood group)): PharmGKB
- ABCC2 (ATP binding cassette subfamily C member 2): PharmGKB
- ABCG2 (ATP binding cassette subfamily G member 2 (JR blood group)): PharmGKB
- ADCY2 (adenylate cyclase 2): PharmGKB
- ADH7 (alcohol dehydrogenase 7 (class IV), mu or sigma polypeptide): PharmGKB
- CBR1 (carbonyl reductase 1): PharmGKB
- CYP4F2 (cytochrome P450 family 4 subfamily F member 2): PharmGKB
- CYP4X1 (cytochrome P450 family 4 subfamily X member 1): PharmGKB
- ECT2L (epithelial cell transforming 2 like): PharmGKB
- FMO2 (flavin containing dimethylaniline monoxygenase 2): PharmGKB
- FMO3 (flavin containing dimethylaniline monoxygenase 3): PharmGKB
- GPR35 (G protein-coupled receptor 35): PharmGKB
- GSTM1 (glutathione S-transferase mu 1): PharmGKB
- GSTP1 (glutathione S-transferase pi 1): PharmGKB
- HAS3 (hyaluronan synthase 3): PharmGKB
- HNMT (histamine N-methyltransferase): PharmGKB
- NOS3 (nitric oxide synthase 3): PharmGKB
- RARG (retinoic acid receptor gamma): PharmGKB
- SLC10A2 (solute carrier family 10 member 2): PharmGKB
- SLC22A2 (solute carrier family 22 member 2): PharmGKB
- SLC28A1 (solute carrier family 28 member 1): PharmGKB
- SLC28A3 (solute carrier family 28 member 3): PharmGKB
- SPG7 (SPG7 matrix AAA peptidase subunit, paraplegin): PharmGKB
- SULT2B1 (sulfotransferase family 2B member 1): PharmGKB
- UGT1A10 (UDP glucuronosyltransferase family 1 member A10): PharmGKB
- UGT1A6 (UDP glucuronosyltransferase family 1 member A6): PharmGKB
- UGT1A7 (UDP glucuronosyltransferase family 1 member A7): PharmGKB
- UGT1A8 (UDP glucuronosyltransferase family 1 member A8): PharmGKB
- UGT1A9 (UDP glucuronosyltransferase family 1 member A9): PharmGKB
